Organism: Homo sapiens
Source: Harmonizome dataset Sanger Dependency Map Cancer Cell Line Proteomics
Set type: cell line
Association: gene-cell line associations by differential expression of genes across cell lines
Measurement: protein expression by mass spectrometry

Higher abundance (96):
- MINK1 (misshapen like kinase 1)
- PKP1 (plakophilin 1)
- LANCL1 (LanC like glutathione S-transferase 1)
- WDR18 (WD repeat domain 18)
- ZC3H18 (zinc finger CCCH-type containing 18)
- MED14 (mediator complex subunit 14)
- DDX10 (DEAD-box helicase 10)
- TRRAP (transformation/transcription domain associated protein)
- MALT1 (MALT1 paracaspase)
- PCDHB4 (protocadherin beta 4)
- DDX54 (DEAD-box helicase 54)
- PDHX (pyruvate dehydrogenase complex component X)
- AASTH16
- SELENOS (selenoprotein S)
- INTS1 (integrator complex subunit 1)
- RANBP2 (RAN binding protein 2)
- RBM34 (RNA binding motif protein 34)
- DHX30 (DExH-box helicase 30)
- GTF3C2 (general transcription factor IIIC subunit 2)
- FDXR (ferredoxin reductase)
- LMTK2 (lemur tail kinase 2)
- ACSF2 (acyl-CoA synthetase family member 2)
- ZMYM4 (zinc finger MYM-type containing 4)
- SPTBN2 (spectrin beta, non-erythrocytic 2)
- MAK16 (MAK16 homolog)
- ZNF229 (zinc finger protein 229)
- AQR (aquarius intron-binding spliceosomal factor)
- ZCCHC8 (zinc finger CCHC-type containing 8)
- KIF13A (kinesin family member 13A)
- NKRF (NFKB repressing factor)
- ITGB4 (integrin subunit beta 4)
- NUP37 (nucleoporin 37)
- KRT5 (keratin 5)
- SAPCD2 (suppressor APC domain containing 2)
- PGAM5 (PGAM family member 5, mitochondrial serine/threonine protein phosphatase)
- DDX24 (DEAD-box helicase 24)
- COMMD9 (COMM domain containing 9)
- ALKBH5 (alkB homolog 5, RNA demethylase)
- MTCH2 (mitochondrial carrier 2)
- COL1A2 (collagen type I alpha 2 chain)
- LOC105378261
- UTP20 (UTP20 small subunit processome component)
- WAC (WW domain containing adaptor with coiled-coil)
- MGLL (monoglyceride lipase)
- DSC2 (desmocollin 2)
- WSCD1 (WSC domain sialate O sulfotransferase 1)
- ALDH3A2 (aldehyde dehydrogenase 3 family member A2)
- CCNL2 (cyclin L2)
- CSNK1D (casein kinase 1 delta)
- DHODH (dihydroorotate dehydrogenase (quinone))
- GFM1 (G elongation factor mitochondrial 1)
- SCUBE1 (signal peptide, CUB domain and EGF like domain containing 1)
- HGFAC (HGF activator)
- KRT14 (keratin 14)
- IFT88 (intraflagellar transport 88)
- UQCRH (ubiquinol-cytochrome c reductase hinge protein)
- DHRS7B (dehydrogenase/reductase 7B)
- LDLR (low density lipoprotein receptor)
- RBMX2 (RNA binding motif protein X-linked 2)
- SEC24B (SEC24 homolog B, COPII component)
- VCPIP1 (valosin containing protein interacting protein 1)
- TMEM11 (transmembrane protein 11)
- CSNK1A1 (casein kinase 1 alpha 1)
- GTF3C1 (general transcription factor IIIC subunit 1)
- OSBPL1A (oxysterol binding protein like 1A)
- KRT17 (keratin 17)
- DHX37 (DEAH-box helicase 37)
- EXT2 (exostosin glycosyltransferase 2)
- CLPB (ClpB family mitochondrial disaggregase)
- RTTN (rotatin)
- PPP1R10 (protein phosphatase 1 regulatory subunit 10)
- EXOSC5 (exosome component 5)
- PEX3 (peroxisomal biogenesis factor 3)
- OSBPL11 (oxysterol binding protein like 11)
- TSPYL1 (TSPY like 1)
- SACK1G (scaffolding CK1 anchoring protein G)
- ITGA6 (integrin subunit alpha 6)
- HS1BP3 (HCLS1 binding protein 3)
- YIPF6 (Yip1 domain family member 6)
- DSG3 (desmoglein 3)
- SPC25 (SPC25 component of NDC80 kinetochore complex)
- TTC17 (tetratricopeptide repeat domain 17)
- HSD17B12 (hydroxysteroid 17-beta dehydrogenase 12)
- TMX1 (thioredoxin related transmembrane protein 1)
- FOXRED1 (FAD dependent oxidoreductase domain containing 1)
- NRG1 (neuregulin 1)
- CUX1 (cut like homeobox 1)
- DSC3 (desmocollin 3)
- CCDC81 (coiled-coil domain containing 81)
- EYA1 (EYA transcriptional coactivator and phosphatase 1)
- DHX8 (DEAH-box helicase 8)
- YARS2 (tyrosyl-tRNA synthetase 2)
- BOP1 (BOP1 ribosomal biogenesis factor)
- COG1 (component of oligomeric golgi complex 1)
- CUTC (cutC copper transporter)
- PRKAB1 (protein kinase AMP-activated non-catalytic subunit beta 1)

Lower abundance (99):
- ACOT13 (acyl-CoA thioesterase 13)
- AGFG1 (ArfGAP with FG repeats 1)
- AHCYL2 (adenosylhomocysteinase like 2)
- APLP2 (amyloid beta precursor like protein 2)
- ARPC3 (actin related protein 2/3 complex subunit 3)
- ARPC5 (actin related protein 2/3 complex subunit 5)
- BCL10 (BCL10 immune signaling adaptor)
- BLVRB (biliverdin reductase B)
- C9orf40 (chromosome 9 open reading frame 40)
- CACUL1 (CDK2 associated cullin domain 1)
- CAP1 (cyclase associated actin cytoskeleton regulatory protein 1)
- CD248 (CD248 molecule)
- CDK5 (cyclin dependent kinase 5)
- CFAP47 (cilia and flagella associated protein 47)
- CLTA (clathrin light chain A)
- CNN3 (calponin 3)
- COPS5 (COP9 signalosome subunit 5)
- COQ8B (coenzyme Q8B)
- CYCS (cytochrome c, somatic)
- DAB2IP (DAB2 interacting protein)
- DBNL (drebrin like)
- DLAT (dihydrolipoamide S-acetyltransferase)
- DNMBP (dynamin binding protein)
- DPYD (dihydropyrimidine dehydrogenase)
- E2F4 (E2F transcription factor 4)
- EIF2B1 (eukaryotic translation initiation factor 2B subunit alpha)
- ELOA (elongin A)
- ELP3 (elongator acetyltransferase complex subunit 3)
- ENDOG (endonuclease G)
- GALNT7 (polypeptide N-acetylgalactosaminyltransferase 7)
- GAPDH (glyceraldehyde-3-phosphate dehydrogenase)
- GGT7 (gamma-glutamyltransferase 7)
- GTPBP1 (GTP binding protein 1)
- HAGH (hydroxyacylglutathione hydrolase)
- HDGF (heparin binding growth factor)
- HEBP2 (heme binding protein 2)
- HMGCS2 (3-hydroxy-3-methylglutaryl-CoA synthase 2)
- HMGN2 (high mobility group nucleosomal binding domain 2)
- HMGN4 (high mobility group nucleosomal binding domain 4)
- HSPA4 (heat shock protein family A (Hsp70) member 4)
- IER3IP1 (immediate early response 3 interacting protein 1)
- IFT122 (intraflagellar transport 122)
- INPPL1 (inositol polyphosphate phosphatase like 1)
- LOC100422168
- LSM14B (LSM family member 14B)
- MAN2A1 (mannosidase alpha class 2A member 1)
- MBD1 (methyl-CpG binding domain protein 1)
- MBLAC2 (metallo-beta-lactamase domain containing 2)
- MED26 (mediator complex subunit 26)
- MED8 (mediator complex subunit 8)
- MIEF1 (mitochondrial elongation factor 1)
- MOCS2 (molybdenum cofactor synthesis 2)
- NFIX (nuclear factor I X)
- NLRP2 (NLR family pyrin domain containing 2)
- NOSIP (nitric oxide synthase interacting protein)
- NUDCD1 (NudC domain containing 1)
- PELO (pelota mRNA surveillance and ribosome rescue factor)
- PIK3C2A (phosphatidylinositol-4-phosphate 3-kinase catalytic subunit type 2 alpha)
- PITPNB (phosphatidylinositol transfer protein beta)
- PPP5C (protein phosphatase 5 catalytic subunit)
- PRIM1 (DNA primase subunit 1)
- PTBP2 (polypyrimidine tract binding protein 2)
- QRSL1 (glutaminyl-tRNA amidotransferase subunit QRSL1)
- RAB11FIP5 (RAB11 family interacting protein 5)
- RAD23A (RAD23 nucleotide excision repair protein A)
- RCOR3 (REST corepressor 3)
- RGS19 (regulator of G protein signaling 19)
- RPP25 (ribonuclease P/MRP subunit p25)
- RPS10P5 (ribosomal protein S10 pseudogene 5)
- RRN3 (RNA polymerase I transcription factor RRN3)
- RSU1 (Ras suppressor protein 1)
- RWDD4 (RWD domain containing 4)
- SFXN2 (sideroflexin 2)
- SH3GLB1 (SH3 domain containing GRB2 like, endophilin B1)
- SHC1 (SHC adaptor protein 1)
- SMS (spermine synthase)
- SNF8 (SNF8 subunit of ESCRT-II)
- SNU13 (small nuclear ribonucleoprotein 13)
- STXBP1 (syntaxin binding protein 1)
- STXBP2 (syntaxin binding protein 2)
- SYNGR2 (synaptogyrin 2)
- TALDO1 (transaldolase 1)
- TBCB (tubulin folding cofactor B)
- THYN1 (thymocyte nuclear protein 1)
- TIPIN (TIMELESS interacting protein)
- TLN1 (talin 1)
- TOMM34 (translocase of outer mitochondrial membrane 34)
- TUBB3 (tubulin beta 3 class III)
- UBAC1 (UBA domain containing 1)
- UFC1 (ubiquitin-fold modifier conjugating enzyme 1)
- UGP2 (UDP-glucose pyrophosphorylase 2)
- UGT1A6 (UDP glucuronosyltransferase family 1 member A6)
- USP13 (ubiquitin specific peptidase 13)
- USP47 (ubiquitin specific peptidase 47)
- WNK1 (WNK lysine deficient protein kinase 1)
- XIAP (X-linked inhibitor of apoptosis)
- XPO5 (exportin 5)
- YKT6 (YKT6 vesicular SNARE protein)
- ZNF346 (zinc finger protein 346)

Gene list: HARA
cell line derived from lung (Cancer Cell Line Encyclopedia)
Link: https://cellmodelpassports.sanger.ac.uk/passports/SIDM00598
